Organism: Homo sapiens
Source: Harmonizome
gene-disease co-occurrence scores from text-mining biomedical abstracts

cortical deafness: KCNT1
  An agnosia that is a loss of the ability to perceive any auditory information but whose hearing is intact. (Human Disease Ontology, DOID_0060140)
aortic valve prolapse: INS
juvenile dermatitis herpetiformis: GLS2, C4A, CD79A, HLA-A
gastric body carcinoma: GAST
dyskinetic cerebral palsy: OR10K2, HPRT1, PIDD1, MNX1, NKX2-1, NPHS1
  A cerebral palsy that is caused by damage to the extrapyramidal motor system and/or pyramidal tract and to the basal ganglia, which results in mixed muscle tone (hypertonia and hypotonia). The individuals have trouble holding themselves in an upright, steady position for sitting or walking, and often show involuntary motions. (Human Disease Ontology, DOID_0050672)
external ear carcinoma: HPD
  An external ear cancer that has_material_basis_in abnormally proliferating cells derives_from epithelial cells. (Human Disease Ontology, DOID_4288)
bile duct mucoepidermoid carcinoma: MUC4, MUC2, KRT5, KRT20, MUC1, KRT7
bartholin's gland adenoma: NHS, PGR, ESR1, TP53
charcot-marie-tooth disease type x: GJB1, PLP1
balloon cell malignant melanoma: MLANA, CD68
prostate signet ring cell adenocarcinoma: KLK3, ACP3
clear cell basal cell carcinoma: KRT7, CLEC2A
pyridoxine deficiency anemia: CSN1S1
malignant giant cell tumor of soft parts: LYZ, CD68, ACP3
gallbladder small cell carcinoma: NEK8, ENO2, SMUG1
acute retinal necrosis syndrome: HLA-A, AHSG, PSMB4, CD4, HLA-C
prostate small cell carcinoma: SV2B, ASCL1, INA, CD24, ENO2, KLK3
fibroepithelial basal cell carcinoma: KRT14
peritoneal benign neoplasm: HBA1, F8, HBA2
  An organ system benign neoplasm that is located_in the serous membrane lining the abdominal cavity or coelom. (Human Disease Ontology, DOID_0060117)
paranasal sinus neoplasm: KRT13, KRT5
abnormal retinal correspondence: PPT1, FUS
breast intraductal proliferative lesion: EGFR, ERBB2
water-clear cell adenoma: PTH
  An adenoma that derives_from epithelial cells which have clear cytoplasm. (Human Disease Ontology, DOID_5401)
renal artery obstruction: REN, MPIG6B, DPT, ACE, SERPINC1
charcot-marie-tooth disease type 4: SH3TC2, PMP2
  Charcot-Marie-Tooth disease type 4 (CMT4) belongs to the genetically heterogeneous group of CMT peripheral sensorimotor polyneuropathy diseases. (Orphanet Rare Disease Ontology, Orphanet_64749)
cervical mucinous adenocarcinoma: RAB8A, CALD1, MIB1, HMGA2, KRT7
acute anterolateral myocardial infarction: PIK3C2A, PLAT, ACE
coenzyme q10 deficiency disease: ENO3
  A mitochondrial metabolism disease that is characterized by a deficiency of CoQ10 resulting from reduced biosynthesis. (Human Disease Ontology, DOID_0050730)
small intestine neuroendocrine neoplasm: TPH1, MAPK3, MAPK8, JUN, SST
colon mucinous adenocarcinoma: CHST4, CHST5, TMEFF2, SELL, APOLD1, MUC2

Collection: DISEASES Text-mining Gene-Disease Association Evidence Scores
